# protein phosphatase 2A binding

Organism: Xenopus laevis
Source: Gene Ontology annotations
Aspect: molecular function
Evidence codes: IDA direct assay; IPI physical interaction; ISS sequence or structural similarity

Binding to protein phosphatase 2A.

Genes annotated directly (4):
- arpp19.S (cAMP regulated phosphoprotein 19kDa S homeolog): enables, ISS
- arpp19.L (cAMP regulated phosphoprotein 19kDa L homeolog): enables, IPI with ppp2r2d.S PMID:21164013; IDA PMID:21164014
- mastl.L (microtubule associated serine/threonine kinase like L homeolog): enables, IDA PMID:19680222; IDA PMID:21164014
- ensa.S (endosulfine alpha S homeolog): enables, IPI with ppp2r2d.S PMID:21164013; IDA PMID:21164014

Identifier: GO:0051721
Parent terms: is a protein phosphatase binding
